Structure: liver (part 9 of 12)
Species: Mus musculus
Database: Alliance of Genome Resources curated wild-type expression
Identifier: EMAPA:16846
Parent terms: is a organ; part of liver and biliary system
Child terms with annotated genes: hepatic duct intrahepatic part (1); liver parenchyma (84); liver lobe (445); liver vasculature (43); biliary ductule (1)
Aspect: anatomical structure

Genes expressed here, continued:
- Pgm1: (TS25, RT-PCR) PMID:27215380
- Pgm2: (TS25, RT-PCR) PMID:27215380; (TS22, RNA in situ) PMID:14681479
- Pgm3: (TS25, RT-PCR) PMID:27215380
- Pgrmc1: (TS22, RNA in situ) PMID:14681479
- Phaf1: (TS28, RT-PCR) PMID:15537664
- Phc1: (TS28, western) PMID:9571155; (TS28, northern) PMID:9009205
- Phex: (TS26, immunohistochemistry) PMID:11811562
- Phf12: (TS28, northern) PMID:11390640
- Phf14: (TS28, northern) PMID:22730381
- Phf5a: (TS19, RNA in situ) PMID:20059953; (TS19, RNA in situ) PMID:24146773
- Phf6: (TS23, RNA in situ) PMID:17698420; (TS23, RNA in situ) PMID:21267068; 5 more
- Phgdh: (TS22, RNA in situ) PMID:14681479
- Phka1: (TS25, RT-PCR) PMID:27215380
- Phka2: (TS28, RT-PCR) PMID:17937387; (TS28, knock-in reporter) PMID:24194600
- Phkb: (TS25, RT-PCR) PMID:27215380
- Phkg1: (TS25, RT-PCR) PMID:27215380
- Phkg2 (phosphorylase kinase, gamma 2 (testis)): (TS28, knock-in reporter) PMID:24194600; (TS25, RT-PCR) PMID:27215380
- Phlda1: (TS23, RNA in situ) PMID:21267068; (TS28, northern) PMID:10594239
- Phlda2: (TS22, northern) PMID:10594239; (TS28, western) PMID:10594239; 1 more
- Phlda3: (TS28, RT-PCR) PMID:10594239; (TS28, western) PMID:10594239; 2 more
- Phlpp2: (TS24, RNA in situ) PMID:15226823
- Phospho1 (phosphatase, orphan 1): (TS28, RT-PCR) PMID:31202927
- Phpt1: (TS28, knock-in reporter) PMID:24194600; (TS22, immunohistochemistry) PMID:19396692; 1 more
- Phyh: (TS28, northern) PMID:10686344; (TS28, northern) PMID:11171065; 6 more
- Phyhip: (TS27, northern) PMID:10686344; (TS28, northern) PMID:10686344; 1 more
- Pi4ka: (TS22, RNA in situ) PMID:14681479
- Pias1: (TS28, RT-PCR) PMID:10854042
- Pias3: (TS28, RT-PCR) PMID:10854042
- Pias4: (TS28, RT-PCR) PMID:10854042
- Pibf1: (TS28, knock-in reporter) PMID:24194600
- Picalm: (TS21, immunohistochemistry) PMID:25552701
- Pidd1: (TS23, RNA in situ) PMID:21267068
- Piezo1: (TS28, RT-PCR) PMID:24958852; (TS27, western) PMID:23479567
- Pigh: (TS28, knock-in reporter) PMID:24194600
- Pigk: (TS22, RNA in situ) PMID:14681479
- Pigo: (TS22, RNA in situ) PMID:14681479
- Pigp (phosphatidylinositol glycan anchor biosynthesis, class P): (TS28, RT-PCR) PMID:12466854
- Pigq: (TS22, RNA in situ) PMID:14681479; (TS28, knock-in reporter) PMID:24194600
- Pigv (phosphatidylinositol glycan anchor biosynthesis, class V): (TS22, RNA in situ) PMID:14681479
- Pik3c2b: (TS28, western) PMID:25779105
- Pik3c2g: (TS22, RNA in situ) PMID:14681479; (TS24, RNA in situ) PMID:15226823
- Pik3cb (phosphatidylinositol-4,5-bisphosphate 3-kinase catalytic subunit beta): (TS28, northern) PMID:11919689
- Pik3ip1: (TS28, northern) PMID:17475214
- Pik3r1: (TS28, northern) PMID:7542745; (TS21, western) PMID:23529017; 9 more
- Pik3r2: (TS25, northern) PMID:7542745; (TS28, northern) PMID:7542745
- Pik3r3: (TS28, northern) PMID:7542745; (TS25, northern) PMID:7542745
- Pim1: (TS22, RNA in situ) PMID:10713710; (TS25, RNA in situ) PMID:10713710; 2 more
- Pim2: (TS28, northern) PMID:9294606; (TS28, northern) PMID:15199164
- Pim3: (TS25, RNA in situ) PMID:10713710; (TS28, northern) PMID:15199164
- Pink1: (TS28, knock-in reporter) PMID:24194600
- Pinx1: (TS28, western) PMID:21436583; (TS28, RT-PCR) PMID:21436583
- Pip4k2a: (TS22, RNA in situ) PMID:14681479
- Pip5k1a: (TS22, RNA in situ) PMID:14681479
- Pip5k1c: (TS16, immunohistochemistry) PMID:38275211; (TS26, immunohistochemistry) PMID:38275211; 2 more
- Pipox: (TS22, RNA in situ) PMID:14681479
- Pithd1: (TS23, RNA in situ) PMID:21267068
- Pitpnc1: (TS28, RT-PCR) PMID:12562526
- Pitpnm1: (TS28, western) PMID:9245688; (TS28, northern) PMID:9245688
- Pitrm1: (TS23, RNA in situ) PMID:21267068; (TS28, RT-PCR) PMID:19877269
- Pitx2: (TS28, RT-PCR) PMID:11157981; (TS28, RT-PCR) PMID:16195330; 10 more
- Pitx3: (TS28, knock-in reporter) PMID:24194600
- Pja1: (TS28, northern) PMID:9393880; (TS22, RT-PCR) PMID:11438667
- Pkd1: (TS23, RT-PCR) PMID:10213389; (TS27, western) PMID:9140045; 3 more
- Pkd2: (TS28, western) PMID:10409293; (TS28, RNase protection) PMID:10873385; 2 more
- Pkdcc (protein kinase domain containing, cytoplasmic): (TS28, northern) PMID:19097194
- Pkhd1: (TS23, immunohistochemistry) PMID:14983006; (TS28, western) PMID:14983006; 1 more
- Pklr (pyruvate kinase liver and red blood cell): (TS25, RT-PCR) PMID:27215380; (TS22, RNA in situ) PMID:17626619; 1 more
- Pkm: (TS22, RNA in situ) PMID:14681479; (TS22, RNA in situ) PMID:17626619; 1 more
- Pkn2: (TS28, northern) PMID:8910519
- Pknox1: (TS22, RNA in situ) PMID:12466854; (TS28, RNase protection) PMID:10381567
- Pknox2: (TS28, northern) PMID:12412021
- Pkp1: (TS22, RT-PCR) PMID:27015268
- Pla1a: (TS22, RNA in situ) PMID:14681479
- Pla2g10: (TS22, RNA in situ) PMID:14681479
- Pla2g12a: (TS28, RT-PCR) PMID:11278438; (TS22, RNA in situ) PMID:14681479
- Pla2g12b: (TS22, RNA in situ) PMID:14681479
- Pla2g15: (TS28, RT-PCR) PMID:15537664; (TS22, RNA in situ) PMID:14681479
- Pla2g1b: (TS28, northern) PMID:11313018; (TS28, northern) PMID:10531313
- Pla2g2a: (TS28, northern) PMID:11313018
- Pla2g2c: (TS28, RT-PCR)
- Pla2g2e (phospholipase A2, group IIE): (TS28, northern) PMID:10531313; (TS22, RT-PCR) PMID:16894625
- Pla2g4a: (TS22, RNA in situ) PMID:14681479; (TS28, northern) PMID:11313018
- Pla2g4e: (TS22, RNA in situ) PMID:14681479
- Pla2g5: (TS22, RNA in situ) PMID:14681479
- Pla2g7: (TS19, RT-PCR) PMID:19164599; (TS28, RT-PCR) PMID:19164599; 1 more
- Plac1: (TS23, RT-PCR) PMID:24014101
- Plagl1: (TS26, RT-PCR) PMID:41213800; (TS20, RNA in situ) PMID:11578877; 8 more
- Plat: (TS28, RT-PCR) PMID:11154109
- Plau: (TS28, RT-PCR) PMID:11154109
- Plcb1: (TS28, RT-PCR)
- Plcb2: (TS22, RNA in situ) PMID:14681479; (TS28, RT-PCR) PMID:24367558
- Plcb3: (TS22, RNA in situ) PMID:14681479
- Plcb4: (TS28, knock-in reporter) PMID:24194600
- Plcd3: (TS22, RNA in situ) PMID:14681479
- Plce1: (TS28, RT-PCR) PMID:11146508
- Plcg1: (TS28, RT-PCR); (TS22, RT-PCR) PMID:11438667
- Plcg2 (phospholipase C, gamma 2): (TS22, RNA in situ) PMID:14681479; (TS23, RNA in situ) PMID:21267068
- Plcl2: (TS22, RNA in situ) PMID:14681479
- Plcxd2: (TS22, RNA in situ) PMID:14681479
- Pld1: (TS28, northern) PMID:9307024; (TS22, RNA in situ) PMID:14681479
- Pld2: (TS28, northern) PMID:9307024
- Pld3: (TS22, RNA in situ) PMID:14681479
- Plekha3: (TS22, northern) PMID:19633199
- Plekhg5: (TS28, northern) PMID:12799088
- Plekhg6: (TS28, northern) PMID:12799088
- Plekhj1: (TS28, RT-PCR) PMID:11602354
- Plet1: (TS28, RT-PCR) PMID:17302988
- Plg: (TS28, RT-PCR) PMID:11154109; (TS23, RNA in situ) PMID:21267068
- Plk1: (TS22, RNA in situ) PMID:14681479; (TS28, western) PMID:21772266
- Plk3: (TS28, RT-PCR) PMID:21574244
- Plod1: (TS22, RNA in situ) PMID:14681479
- Plod2: (TS22, RNA in situ) PMID:14681479; (TS23, immunohistochemistry) PMID:16996725; 1 more
- Plod3: (TS23, immunohistochemistry) PMID:16996725; (TS21, immunohistochemistry) PMID:16996725
- Plp1: (TS21, RT-PCR) PMID:9253653; (TS21, immunohistochemistry) PMID:15139298; 1 more
- Plpp1: (TS22, RNA in situ) PMID:14681479
- Plpp3: (TS28, knock-in reporter) PMID:24194600; (TS22, RNA in situ) PMID:14681479; 1 more
- Plpp6: (TS28, knock-in reporter) PMID:24194600
- Plppr1: (TS28, RT-PCR) PMID:23506325
- Plrg1: (TS28, northern) PMID:19307306
- Pltp: (TS28, northern) PMID:15832314
- Plut: (TS28, RT-PCR) PMID:23040067
- Plvap: (TS28, northern) PMID:11401446
- Plxnb1: (TS22, RNA in situ) PMID:14681479
- Plxnc1: (TS22, RNA in situ) PMID:17953485; (TS22, RNA in situ) PMID:14681479
- Plxnd1: (TS28, northern) PMID:12412018
- Pmaip1: (TS22, RT-PCR) PMID:24013501; (TS28, RT-PCR) PMID:26222436; 1 more
- Pmel: (TS22, RNA in situ) PMID:14681479
- Pml: (TS28, northern) PMID:8563172; (TS28, RT-PCR)
- Pmm2: (TS22, RNA in situ) PMID:14681479
- Pmp22 (peripheral myelin protein 22): (TS19, RNA in situ) PMID:8847735
- Pms1: (TS28, northern) PMID:9500552
- Pnisr: (TS24, RNA in situ) PMID:15226823
- Pnkp: (TS28, western) PMID:26290337; (TS23, western) PMID:26290337
- Pnliprp1 (pancreatic lipase related protein 1): (TS22, RNA in situ) PMID:14681479
- Pnn: (TS24, immunohistochemistry) PMID:16427813; (TS20, immunohistochemistry) PMID:16427813; 10 more
- Pno1: (TS24, RNA in situ) PMID:23029399; (TS28, RT-PCR) PMID:23029399; 1 more
- Pnp: (TS22, RNA in situ) PMID:14681479
- Pnpla1: (TS26, RT-PCR) PMID:28369476
- Pnpo: (TS22, RNA in situ) PMID:14681479; (TS23, RNA in situ) PMID:21267068
- Podxl: (TS23, RT-PCR) PMID:15701716; (TS22, RNA in situ) PMID:14681479; 1 more
- Podxl2: (TS23, RT-PCR) PMID:15701716
- Pofut2: (TS28, RT-PCR) PMID:20637190; (TS28, RT-PCR) PMID:12466854; 2 more
- Poglut1: (TS26, immunohistochemistry) PMID:21490058; (TS27, western) PMID:21490058; 2 more
- Poglut2: (TS27, RT-PCR) PMID:21490058; (TS28, RT-PCR) PMID:11167020; 1 more
- Poglut3: (TS27, RT-PCR) PMID:21490058
- Pogz (pogo transposable element with ZNF domain): (TS28, western) PMID:29898395; (TS23, western) PMID:29898395
- Pola2: (TS22, RNA in situ) PMID:14681479
- Pold1: (TS22, RNA in situ) PMID:14681479
- Pold2: (TS28, knock-in reporter) PMID:24194600
- Pold3 (polymerase (DNA-directed), delta 3, accessory subunit): (TS22, RNA in situ) PMID:14681479
- Pold4: (TS22, RNA in situ) PMID:14681479
- Pole3: (TS22, RNA in situ) PMID:14681479
- Pole4: (TS22, RNA in situ) PMID:14681479
- Polh: (TS28, northern) PMID:10871396
- Polk: (TS28, RT-PCR) PMID:11733032
- Polr1a: (TS22, RNA in situ) PMID:14681479
- Polr1c: (TS22, RNA in situ) PMID:14681479
- Polr1d: (TS22, RNA in situ) PMID:14681479
- Polr1e: (TS22, RNA in situ) PMID:14681479
- Polr2a: (TS24, RNA in situ) PMID:15226823
- Polr2b: (TS23, RNA in situ) PMID:21267068; (TS22, RNA in situ) PMID:14681479
- Polr2h: (TS28, knock-in reporter) PMID:24194600; (TS22, RNA in situ) PMID:14681479
- Polr2i: (TS22, RNA in situ) PMID:14681479
- Polr2j: (TS22, RNA in situ) PMID:14681479
- Polr2k: (TS28, RT-PCR) PMID:21479251; (TS23, RNA in situ) PMID:21267068
- Polr2l: (TS23, RNA in situ) PMID:21267068; (TS22, RNA in situ) PMID:14681479
- Polr3e: (TS22, RNA in situ) PMID:14681479
- Polr3h: (TS22, RNA in situ) PMID:14681479
- Pom121: (TS28, knock-in reporter) PMID:24194600
- Pomc: (TS21, RNA in situ) PMID:29316344; (TS25, immunohistochemistry) PMID:29316344
- Pomgnt1: (TS28, RT-PCR) PMID:18490429
- Pomt1: (TS28, RT-PCR) PMID:18490429; (TS28, northern) PMID:15383666
- Pomt2: (TS28, northern) PMID:15383666; (TS28, western) PMID:18490429; 1 more
- Pon1: (TS27, RT-PCR) PMID:12840045; (TS28, RT-PCR) PMID:12840045; 1 more
- Pon2: (TS28, RT-PCR); (TS28, RT-PCR) PMID:12840045
- Pon3: (TS25, RT-PCR) PMID:21952037; (TS27, RT-PCR) PMID:12840045; 3 more
- Por: (TS22, RNA in situ) PMID:14681479; (TS25, RT-PCR) PMID:10633870; 2 more
- Porcn (porcupine O-acyltransferase): (TS28, RNase protection) PMID:10866835; (TS28, RT-PCR) PMID:10866835
- Pot1a: (TS22, RT-PCR) PMID:28437249; (TS24, RT-PCR) PMID:28437249; 7 more
- Pot1b: (TS22, RT-PCR) PMID:28437249; (TS20, RT-PCR) PMID:28437249; 7 more
- Pou2af1: (TS28, RT-PCR)
- Pou2f1: (TS28, RNase protection) PMID:8441632
- Pou2f2: (TS19, RNA in situ) PMID:24146773; (TS19, RNA in situ) PMID:20059953
- Pou3f1: (TS22, RNA in situ) PMID:14681479
- Pou5f1: (TS28, RT-PCR) PMID:12787504; (TS21, RT-PCR) PMID:16990585; 1 more
- Ppan: (TS28, RT-PCR) PMID:35554497
- Ppara: (TS25, RT-PCR) PMID:22154759; (TS23, western) PMID:19865483; 13 more
- Ppard: (TS28, western) PMID:22154759; (TS25, western) PMID:22154759; 8 more
- Pparg: (TS27, RT-PCR) PMID:22154759; (TS22, western) PMID:22154759; 8 more
- Ppat: (TS22, RNA in situ) PMID:14681479; (TS23, RNA in situ) PMID:21267068
- Ppfia1: (TS28, western) PMID:21618221
- Ppfibp2: (TS28, northern) PMID:9199242; (TS28, RT-PCR) PMID:9199242
- Pphln1-ps1: (TS28, RT-PCR) PMID:34175335
- Ppia: (TS28, RT-PCR) PMID:17611540; (TS28, northern) PMID:9559670
- Ppib: (TS21, RNA in situ) PMID:41650465
- Ppil1: (TS23, RNA in situ) PMID:21267068
- Ppip5k1 (diphosphoinositol pentakisphosphate kinase 1): (TS24, RNA in situ) PMID:15226823
- Ppm1a: (TS28, northern) PMID:12151101
- Ppm1b: (TS28, western) PMID:17499977
- Ppm1d (protein phosphatase 1D magnesium-dependent, delta isoform): (TS28, RT-PCR) PMID:10756097
- Ppm1f (protein phosphatase 1F (PP2C domain containing)): (TS28, knock-in reporter); (TS28, RT-PCR)
- Ppm1g: (TS28, northern) PMID:8649829; (TS28, knock-in reporter); 1 more
- Ppm1k: (TS28, RT-PCR) PMID:22589535; (TS28, western) PMID:22589535
- Ppm1l: (TS23, RNA in situ) PMID:21267068
- Ppm1m: (TS28, northern) PMID:14654243
- Ppox: (TS22, RNA in situ) PMID:14681479; (TS22, RT-PCR) PMID:20508144; 1 more
- Ppp1r11: (TS28, northern) PMID:17342733; (TS28, RT-PCR) PMID:17342733
- Ppp1r12a: (TS28, western) PMID:21880919
- Ppp1r14b (protein phosphatase 1, regulatory inhibitor subunit 14B): (TS28, northern) PMID:8670283; (TS22, RNA in situ) PMID:8670283
- Ppp1r15a: (TS28, RT-PCR) PMID:30635284; (TS28, northern) PMID:12824288; 1 more
- Ppp1r1a: (TS28, immunohistochemistry) PMID:10960791; (TS24, immunohistochemistry) PMID:10960791; 6 more
- Ppp1r35: (TS28, knock-in reporter) PMID:24194600
- Ppp1r3b: (TS28, RT-PCR) PMID:18165236; (TS28, RT-PCR) PMID:16949035; 2 more
- Ppp1r3c: (TS28, RT-PCR) PMID:18165236; (TS24, RT-PCR) PMID:18165236
- Ppp1r9a: (TS28, northern) PMID:12840045; (TS22, RT-PCR) PMID:20168089
- Ppp1r9b: (TS28, knock-in reporter) PMID:24194600
- Ppp2ca: (TS28, western) PMID:17499977
- Ppp2r1a: (TS22, RNA in situ) PMID:14681479
- Ppp2r3a: (TS28, northern) PMID:18715506
- Ppp2r3d: (TS28, northern) PMID:9927208; (TS28, northern) PMID:18715506
- Ppp2r5a: (TS24, RNA in situ) PMID:15226823; (TS28, northern) PMID:15095873
- Ppp2r5b (protein phosphatase 2, regulatory subunit B', beta): (TS28, northern) PMID:15095873
- Ppp2r5c: (TS28, RT-PCR) PMID:16309881; (TS28, northern) PMID:15095873
- Ppp2r5d: (TS28, northern) PMID:15095873
- Ppp2r5e: (TS28, northern) PMID:15095873
- Ppp3ca: (TS23, RNA in situ) PMID:21267068
- Ppp4r2: (TS28, knock-in reporter) PMID:24194600
- Ppp6r2: (TS28, knock-in reporter) PMID:24194600
- Ppt1: (TS22, RNA in situ) PMID:14681479
- Pptc7: (TS26, western) PMID:40025034
- Pqbp1: (TS28, western) PMID:16190883; (TS26, western) PMID:16190883
- Prc1: (TS22, RNA in situ) PMID:14681479
- Prcc: (TS28, northern) PMID:11435707
- Prdm10: (TS28, RT-PCR) PMID:20132732
- Prdm14: (TS28, RT-PCR) PMID:19043588
- Prdm15: (TS28, RT-PCR) PMID:12466854
- Prdm16: (TS19, RT-PCR) PMID:19865483; (TS23, RT-PCR) PMID:19865483; 6 more
- Prdm6: (TS28, northern) PMID:17662997; (TS28, RT-PCR) PMID:16537907
- Prdx1: (TS28, RT-PCR) PMID:10548725; (TS28, northern) PMID:10548725; 1 more
- Prdx2: (TS22, RNA in situ) PMID:14681479; (TS28, RT-PCR); 2 more
- Prdx3: (TS22, RNA in situ) PMID:14681479; (TS28, RT-PCR); 1 more
- Prdx5: (TS28, northern) PMID:10753630; (TS28, western) PMID:10753630
- Prdx6 (peroxiredoxin 6): (TS22, RNA in situ) PMID:14681479; (TS28, northern) PMID:10395907; 1 more
- Prdx6b: (TS22, RNA in situ) PMID:14681479
- Preb: (TS20, RNA in situ) PMID:10704286
- Prelid1: (TS28, northern) PMID:22666421
- Prelid2: (TS21, RNA in situ) PMID:19847657; (TS23, RNA in situ) PMID:19847657; 3 more
- Prelp: (TS28, knock-in reporter) PMID:24194600
- Prex1: (TS28, northern) PMID:15858067
- Prg2: (TS23, RNA in situ) PMID:21267068
- Prg3: (TS28, knock-in reporter) PMID:24194600
- Prickle1: (TS28, RT-PCR) PMID:17868671
- Prickle2: (TS28, RT-PCR) PMID:17868671
- Prim1: (TS22, RNA in situ) PMID:14681479
- Prim2: (TS22, RNA in situ) PMID:14681479
- Prkaa1: (TS25, western) PMID:27215380
- Prkaa2: (TS25, western) PMID:27215380
- Prkab1: (TS20, knock-in reporter) PMID:24194600; (TS28, knock-in reporter) PMID:24194600
- Prkaca: (TS28, RT-PCR); (TS22, RNA in situ) PMID:2619996; 1 more
- Prkacb (protein kinase, cAMP dependent, catalytic, beta): (TS28, RT-PCR)
- Prkag1: (TS21, RNA in situ) PMID:14651920; (TS23, RNA in situ) PMID:21267068
- Prkag2: (TS28, western) PMID:22683324; (TS19, immunohistochemistry) PMID:22683324; 1 more
- Prkar1a: (TS22, RNA in situ) PMID:2619996
- Prkar1b: (TS28, RT-PCR)
- Prkar2a: (TS22, RNA in situ) PMID:2619996; (TS24, RNA in situ) PMID:15226823; 1 more
- Prkar2b: (TS22, RNA in situ) PMID:2619996
- Prkca: (TS22, RNA in situ) PMID:14681479; (TS28, RT-PCR)
- Prkcd (protein kinase C, delta): (TS28, RT-PCR)
- Prkcg (protein kinase C, gamma): (TS28, RT-PCR) PMID:18603407
- Prkch: (TS28, RT-PCR)
- Prkci: (TS20, RNA in situ) PMID:16931174; (TS24, RNA in situ) PMID:16931174; 1 more
- Prkcq: (TS20, RNA in situ) PMID:11335134; (TS17, RNA in situ) PMID:11335134; 4 more
- Prkcsh: (TS28, knock-in reporter) PMID:24194600
- Prkcz: (TS22, RNA in situ) PMID:16931174; (TS20, RNA in situ) PMID:16931174; 1 more
- Prkd3: (TS26, RNA in situ) PMID:16377259; (TS24, immunohistochemistry) PMID:18439271; 1 more
- Prkdc: (TS20, western) PMID:36441774
- Prkn: (TS28, immunohistochemistry) PMID:15063093; (TS22, RNA in situ) PMID:15063093; 4 more
- Prkra (protein kinase, interferon inducible double stranded RNA dependent activator): (TS21, RT-PCR) PMID:29467169; (TS21, western) PMID:29467169
- Prkx: (TS22, immunohistochemistry) PMID:15879576; (TS28, RT-PCR) PMID:10729225
- Prlr: (TS26, RT-PCR) PMID:8766947; (TS27, RT-PCR) PMID:8766947; 5 more
- Prmt1: (TS28, northern) PMID:10848611; (TS28, RT-PCR) PMID:10848611
- Prmt2: (TS28, RT-PCR) PMID:12466854; (TS22, RNA in situ) PMID:14681479
- Prmt3: (TS28, RT-PCR) PMID:19362146
- Prnp: (TS24, immunohistochemistry) PMID:19760599; (TS22, immunohistochemistry) PMID:19760599; 1 more
- Proc: (TS28, RT-PCR) PMID:11154109; (TS25, northern) PMID:9788960; 2 more
- Procr: (TS28, RT-PCR) PMID:11154109
- Prodh: (TS22, northern) PMID:15581617; (TS27, northern) PMID:15581617; 4 more
- Prodh2: (TS22, RNA in situ) PMID:14681479; (TS28, northern) PMID:15581617
- Prok1: (TS28, RNA in situ) PMID:12746324; (TS28, northern) PMID:12746324; 2 more
- Prok2: (TS28, RT-PCR) PMID:12746324
- Prokr2: (TS28, RT-PCR) PMID:12746324
- Pros1: (TS28, RT-PCR) PMID:11154109; (TS23, RNA in situ) PMID:21267068
- Prox1: (TS19, RNA in situ) PMID:15261829; (TS22, knock-in reporter) PMID:10499794; 5 more
- Proz (protein Z, vitamin K-dependent plasma glycoprotein): (TS28, RT-PCR) PMID:30733279
- Prpf18 (pre-mRNA processing factor 18): (TS28, knock-in reporter) PMID:24194600
- Prpf3: (TS28, RT-PCR) PMID:21283520; (TS28, western) PMID:21283520; 1 more
- Prpf31: (TS28, RT-PCR) PMID:21283520; (TS23, RT-PCR) PMID:21283520
- Prpf4 (pre-mRNA processing factor 4): (TS28, western) PMID:21283520; (TS23, RT-PCR) PMID:21283520; 1 more
- Prpf40a: (TS22, RNA in situ) PMID:14681479
- Prpf6: (TS28, knock-in reporter) PMID:24194600
- Prpf8: (TS28, RT-PCR) PMID:21283520; (TS23, RT-PCR) PMID:21283520
- Prps1: (TS25, RT-PCR) PMID:27215380
- Prps1l1: (TS25, RT-PCR) PMID:27215380
- Prps2 (phosphoribosyl pyrophosphate synthetase 2): (TS25, RT-PCR) PMID:27215380
- Prr15l: (TS28, knock-in reporter) PMID:24194600
- Prss29 (serine protease 29): (TS28, RT-PCR) PMID:14583634
- Prss50 (serine protease 50): (TS22, RT-PCR) PMID:25857663
- Prss8: (TS28, RT-PCR) PMID:20152175
- Prtn3: (TS26, northern) PMID:9611252
- Prune2: (TS22, RNA in situ) PMID:14681479
- Prxl2a: (TS23, RNA in situ) PMID:21267068
- Psap: (TS23, RNA in situ) PMID:21267068; (TS22, RNA in situ) PMID:14681479; 3 more
- Psat1: (TS22, RNA in situ) PMID:14681479
- Psd3: (TS28, RT-PCR) PMID:16707115
- Psd4: (TS28, RT-PCR) PMID:16707115
- Psen1: (TS28, knock-in reporter) PMID:24194600; (TS28, RT-PCR)
- Psg17: (TS28, RT-PCR) PMID:8618851
- Pskh1: (TS28, RT-PCR) PMID:15537664; (TS28, knock-in reporter) PMID:24194600
- Psma1: (TS28, RT-PCR) PMID:26222436
- Psma3: (TS28, western) PMID:29158485
- Psma4: (TS28, western) PMID:26222436
- Psmb10: (TS28, RT-PCR) PMID:15537664
- Psmb7: (TS28, western) PMID:26222436
- Psmc1 (protease (prosome, macropain) 26S subunit, ATPase 1): (TS28, RT-PCR)
- Psmc3: (TS22, RNA in situ) PMID:14681479
- Psmc5: (TS28, western) PMID:26222436; (TS28, northern) PMID:9173976; 1 more
- Psmc6: (TS28, RT-PCR) PMID:26222436
- Psmd11: (TS28, RT-PCR) PMID:26222436
- Psmd12: (TS23, RNA in situ) PMID:21267068
- Psmd4: (TS28, western) PMID:26222436; (TS28, immunohistochemistry) PMID:26222436
- Psmd7: (TS28, northern) PMID:2824282; (TS28, western) PMID:26222436
- Psmd9: (TS28, RT-PCR) PMID:15939374
- Psme1: (TS28, knock-in reporter) PMID:24194600
- Psme2: (TS28, RT-PCR) PMID:11345588
- Psmf1: (TS28, knock-in reporter) PMID:24194600; (TS20, knock-in reporter) PMID:24194600
- Psmg1: (TS28, northern) PMID:10872820; (TS28, RT-PCR) PMID:12466854; 1 more
- Psph: (TS22, RNA in situ) PMID:14681479; (TS21, RNA in situ) PMID:14651920
- Pstpip1: (TS28, northern) PMID:9265651
- Ptafr: (TS28, northern) PMID:9282993
- Ptbp1: (TS28, northern) PMID:11231079; (TS28, western) PMID:27791185
- Ptbp2: (TS22, RNA in situ) PMID:14681479; (TS28, western) PMID:27791185; 1 more
- Ptbp3: (TS17, RNA in situ) PMID:22260730; (TS23, RNA in situ) PMID:22260730; 2 more
- Ptcd3: (TS28, knock-in reporter) PMID:24194600
- Ptch1: (TS28, RT-PCR) PMID:9858693; (TS28, RT-PCR) PMID:16934747; 2 more
- Ptch2: (TS28, knock-in reporter); (TS28, RT-PCR); 1 more
- Ptdss1: (TS28, northern) PMID:12361952; (TS22, RNA in situ) PMID:14681479
- Ptdss2: (TS28, RT-PCR) PMID:16627002; (TS24, RT-PCR) PMID:16627002; 4 more
- Pten: (TS28, western) PMID:20665729; (TS23, RNA in situ) PMID:10381580; 3 more
- Ptgds: (TS22, RNA in situ) PMID:14681479
- Ptger1: (TS28, RT-PCR)
- Ptger2: (TS28, RT-PCR)
- Ptger3: (TS28, RT-PCR)
- Ptges2: (TS22, RNA in situ) PMID:14681479
- Ptges3: (TS26, western) PMID:17438133; (TS26, western) PMID:17000766; 2 more
- Ptgis: (TS28, RT-PCR) PMID:12745259
- Ptgs1: (TS26, western) PMID:20236942; (TS19, RT-PCR) PMID:19865483; 4 more
- Ptk2: (TS22, western) PMID:22613727; (TS22, western) PMID:19776009; 8 more
- Ptk2b: (TS22, western) PMID:19776009
- Ptk6: (TS28, northern) PMID:7838533
- Ptk7: (TS28, northern) PMID:15019986
- Ptma: (TS20, RNA in situ) PMID:8866647; (TS24, RNA in situ) PMID:8866647; 3 more
- Ptms: (TS28, knock-in reporter) PMID:24194600
- Ptn: (TS28, RT-PCR) PMID:9325176; (TS26, RT-PCR) PMID:9325176; 1 more
- Ptndt: (TS25, northern) PMID:30643194; (TS28, RNA in situ) PMID:30643194; 4 more
- Ptp4a1: (TS26, RNA in situ) PMID:10194868; (TS21, RNA in situ) PMID:10194868; 2 more
- Ptp4a3: (TS23, RNA in situ) PMID:21267068; (TS28, western) PMID:23555575
- Ptpmt1: (TS28, RT-PCR) PMID:15247229; (TS28, RT-PCR) PMID:21986498; 1 more
- Ptpn11 (protein tyrosine phosphatase, non-receptor type 11): (TS28, RT-PCR)
- Ptpn12: (TS24, RNA in situ) PMID:15226823; (TS18, RNA in situ) PMID:17070019
- Ptpn18: (TS21, northern) PMID:8875997; (TS28, northern) PMID:8875997; 2 more
- Ptpn2: (TS28, northern) PMID:1731319
- Ptpn4 (protein tyrosine phosphatase, non-receptor type 4): (TS28, RT-PCR) PMID:19107198
- Ptpn6: (TS24, RT-PCR) PMID:22496360
- Ptpn7: (TS23, RNA in situ) PMID:21267068
- Ptpn9: (TS28, northern) PMID:16330817; (TS28, western) PMID:16330817
- Ptpra: (TS19, immunohistochemistry) PMID:8887319; (TS23, immunohistochemistry) PMID:8887319; 6 more
- Ptprb: (TS28, RT-PCR) PMID:10557082
- Ptprc: (TS20, western) PMID:36441774; (TS20, RT-PCR) PMID:30884041; 2 more
- Ptprd: (TS22, RNA in situ) PMID:14681479; (TS28, western) PMID:27026654
- Ptprj: (TS19, RNA in situ) PMID:9823776; (TS20, RNA in situ) PMID:9823776
- Ptprk: (TS28, northern) PMID:9510027
- Ptprm: (TS22, RNA in situ) PMID:14681479; (TS28, northern) PMID:9510027
- Ptpro: (TS28, RT-PCR)
- Ptprs: (TS28, northern) PMID:7529177
- Ptpru: (TS28, northern) PMID:9272866
- Ptprv: (TS28, northern) PMID:15042706
- Pttg1: (TS23, RNA in situ) PMID:21267068
- Pttg1ip: (TS28, RT-PCR) PMID:12466854; (TS22, RNA in situ) PMID:12466854; 2 more
- Pum1: (TS28, RT-PCR) PMID:16009965
- Pum2: (TS28, knock-in reporter) PMID:24194600; (TS28, northern) PMID:11780640
- Pura: (TS22, RNA in situ) PMID:14681479
- Pwp2: (TS28, RT-PCR) PMID:12466854; (TS22, RNA in situ) PMID:12466854
- Pxdn: (TS17, RNA in situ) PMID:18848646
- Pxn: (TS28, western) PMID:9712867; (TS22, western) PMID:19776009; 1 more
- Pycard: (TS28, northern) PMID:11139337
- Pycr2: (TS22, RNA in situ) PMID:14681479
- Pygl: (TS22, RNA in situ) PMID:14681479; (TS28, RT-PCR) PMID:17937387; 1 more
- Pygm: (TS25, RT-PCR) PMID:27215380
- Pygo2: (TS28, northern) PMID:15234002; (TS20, RNA in situ) PMID:15234002; 1 more
- Pyroxd1: (TS28, western) PMID:41772734
- Pzp2: (TS27, northern) PMID:7595098; (TS28, northern) PMID:7595098; 1 more
- Qars1: (TS22, RNA in situ) PMID:14681479
- Qdpr: (TS22, RNA in situ) PMID:14681479
- Qpct: (TS23, RT-PCR) PMID:26447138; (TS22, RNA in situ) PMID:14681479; 1 more
- Qprt (quinolinate phosphoribosyltransferase): (TS22, RNA in situ) PMID:14681479
- Qrich1: (TS28, RT-PCR) PMID:30281152
- Qsox1: (TS24, immunohistochemistry) PMID:18034316; (TS27, immunohistochemistry) PMID:18034316; 1 more
- Rab10: (TS25, RT-PCR) PMID:37042948; (TS23, RT-PCR) PMID:37042948
- Rab11b: (TS28, RT-PCR) PMID:15112104
- Rab11fip3: (TS28, RT-PCR) PMID:17089410; (TS27, RT-PCR) PMID:17089410
- Rab11fip4: (TS27, RT-PCR) PMID:17089410; (TS28, RT-PCR) PMID:17089410
- Rab11fip5: (TS28, knock-in reporter) PMID:24194600
- Rab13: (TS21, RNA in situ) PMID:41155247
- Rab17: (TS28, northern) PMID:8486736; (TS28, western) PMID:22291024
- Rab27b: (TS28, knock-in reporter) PMID:24194600; (TS23, RNA in situ) PMID:21267068
- Rab34: (TS28, knock-in reporter) PMID:24194600
- Rab3ip: (TS28, knock-in reporter) PMID:24194600
- Rab4a: (TS28, knock-in reporter) PMID:24194600
- Rab5c: (TS28, northern) PMID:8486736
- Rab8a: (TS23, RT-PCR) PMID:37042948; (TS25, RT-PCR) PMID:37042948
- Rab8b: (TS23, RT-PCR) PMID:37042948; (TS25, RT-PCR) PMID:37042948
- Rabac1: (TS28, knock-in reporter) PMID:24194600
- Rabgap1l (RAB GTPase activating protein 1-like): (TS22, RNA in situ) PMID:10585558; (TS20, knock-in reporter) PMID:10585558; 2 more
- Rabggtb: (TS21, RNA in situ) PMID:9031634; (TS21, RNA in situ) PMID:7544156; 4 more
- Rabl6: (TS28, knock-in reporter) PMID:24194600
- Rac1: (TS28, western) PMID:21880919
- Racgap1: (TS24, RNA in situ) PMID:15226823
- Rack1: (TS21, RNA in situ) PMID:14651920; (TS28, RT-PCR) PMID:23212600; 1 more
- Rad1: (TS28, northern) PMID:9660799
- Rad21: (TS28, RT-PCR); (TS22, RNA in situ) PMID:14681479
- Rad23a: (TS22, RT-PCR) PMID:18369441
- Rad23b: (TS28, western) PMID:26222436
- Rad50: (TS27, northern) PMID:8910585; (TS26, northern) PMID:8910585; 1 more
- Rad51 (RAD51 recombinase): (TS19, western) PMID:24886500; (TS23, western) PMID:24886500
- Rad51c: (TS28, northern) PMID:11410366
- Rad51d: (TS28, RT-PCR) PMID:12383505
- Raet1a: (TS28, RT-PCR) PMID:10894171
- Raet1b: (TS28, RT-PCR) PMID:10894171
- Raet1c: (TS28, RT-PCR) PMID:10894171
- Raet1d (retinoic acid early transcript delta): (TS28, RT-PCR) PMID:10894171
- Raf1: (TS28, RT-PCR) PMID:12133899; (TS28, northern) PMID:10704835; 1 more
- Rag1: (TS19, RT-PCR) PMID:9058795; (TS26, RT-PCR) PMID:9619371; 12 more
- Rag2: (TS21, RT-PCR) PMID:9619371; (TS26, RT-PCR) PMID:9619371; 5 more
- Rai1: (TS28, knock-in reporter) PMID:17517686; (TS28, northern) PMID:7476016
- Ramp1: (TS28, northern) PMID:10854696; (TS26, northern) PMID:10854696
- Ramp2: (TS26, northern) PMID:10854696; (TS28, northern) PMID:10854696
- Ramp3 (receptor (calcitonin) activity modifying protein 3): (TS26, northern) PMID:10854696; (TS28, northern) PMID:10854696
- Ran: (TS28, RNA in situ) PMID:20028981; (TS20, RNA in situ) PMID:20028981; 4 more
- Ranbp1: (TS28, RT-PCR) PMID:14614146
- Ranbp10: (TS28, RT-PCR) PMID:15537664
- Ranbp2: (TS28, RT-PCR) PMID:11353387; (TS28, knock-in reporter) PMID:24194600
- Rangap1: (TS28, northern) PMID:8314081
- Rap1gds1 (RAP1, GTP-GDP dissociation stimulator 1): (TS24, RNA in situ) PMID:15226823
- Rapgef1: (TS28, RT-PCR) PMID:39141165; (TS28, knock-in reporter) PMID:24194600; 1 more
- Rara: (TS27, RT-PCR) PMID:19737349; (TS28, RT-PCR) PMID:19737349; 9 more
- Rarb: (TS27, RT-PCR) PMID:19737349; (TS20, RT-PCR) PMID:19737349; 7 more
- Rarg: (TS28, northern) PMID:2157210; (TS20, RT-PCR) PMID:19737349; 6 more
- Rars1: (TS22, RNA in situ) PMID:14681479
- Rasa3: (TS28, knock-in reporter) PMID:24194600
- Rasd1: (TS28, knock-in reporter) PMID:24194600
- Rasgrp4: (TS28, RT-PCR) PMID:12817022
- Rassf1: (TS28, RT-PCR) PMID:18772348
- Rassf10: (TS23, RT-PCR) PMID:32047266; (TS26, RT-PCR) PMID:32047266; 2 more
- Rassf8: (TS23, RNA in situ) PMID:20514026
- Raver1: (TS28, northern) PMID:16051233
- Rax: (TS28, RT-PCR) PMID:15703187
- Rb1: (TS22, RNA in situ) PMID:9150384; (TS23, northern) PMID:8077211; 13 more
- Rbbp4: (TS28, RNase protection) PMID:7503932
- Rbbp7 (retinoblastoma binding protein 7, chromatin remodeling factor): (TS28, RNase protection) PMID:7503932
- Rbks: (TS25, RT-PCR) PMID:27215380
- Rbl1: (TS21, RNA in situ) PMID:9150384; (TS20, RNA in situ) PMID:9150384; 9 more
- Rbl2: (TS26, western) PMID:8682293; (TS28, knock-in reporter) PMID:24194600; 6 more
- Rbm14: (TS28, immunohistochemistry) PMID:21444682
- Rbm22: (TS28, knock-in reporter) PMID:24194600
- Rbm24: (TS28, RT-PCR) PMID:25313962
- Rbm38: (TS19, RNA in situ) PMID:20059953
- Rbm4: (TS22, RNA in situ) PMID:14681479
- Rbm42 (RNA binding motif protein 42): (TS28, northern) PMID:19170760
- Rbm47: (TS28, western) PMID:24916387
- Rbm4b: (TS28, knock-in reporter) PMID:24194600
- Rbm6: (TS28, northern) PMID:10353602
- Rbm8a2: (TS28, RT-PCR) PMID:16009965
- Rbms3: (TS28, RT-PCR) PMID:22372950
- Rbp1: (TS27, immunohistochemistry) PMID:10487743; (TS22, RNase protection) PMID:1334737; 3 more
- Rbp4: (TS28, knock-in reporter) PMID:24194600; (TS19, RNA in situ) PMID:12663486
- Rbpms: (TS28, RT-PCR) PMID:40602408; (TS24, RNA in situ) PMID:15226823
- Rbpms2: (TS28, RT-PCR) PMID:40602408; (TS28, RT-PCR) PMID:17431699; 1 more
- Rcan1: (TS28, northern) PMID:11231093; (TS28, western) PMID:25783055; 4 more
- Rcan2: (TS24, RT-PCR) PMID:25783055
- Rcan3: (TS28, northern) PMID:11080588; (TS24, RT-PCR) PMID:25783055
- Rcc1: (TS28, RT-PCR) PMID:8842733; (TS23, RNA in situ) PMID:21267068
- Rcor1: (TS21, western) PMID:24652990
- Rcor2: (TS21, western) PMID:24652990; (TS19, RNA in situ) PMID:10734093
- Rcor3: (TS21, western) PMID:24652990
